SINHCAF
Homo sapiens, miEAA, miRTarBase mature

microRNAs (53):
hsa-miR-1178-5p, hsa-miR-1247-3p, hsa-miR-125b-5p, hsa-miR-139-3p, hsa-miR-1827, hsa-miR-193b-3p, hsa-miR-203a-5p, hsa-miR-2052, hsa-miR-208a-5p, hsa-miR-208b-5p, hsa-miR-223-3p, hsa-miR-30d-5p, hsa-miR-320a-3p, hsa-miR-325, hsa-miR-34b-3p, hsa-miR-3613-3p, hsa-miR-3614-5p, hsa-miR-3674, hsa-miR-371a-5p, hsa-miR-371b-5p, hsa-miR-372-5p, hsa-miR-373-5p, hsa-miR-380-5p, hsa-miR-3929, hsa-miR-4318,
hsa-miR-4328, hsa-miR-4478, hsa-miR-455-3p, hsa-miR-4649-3p, hsa-miR-4668-5p, hsa-miR-4722-5p, hsa-miR-4768-3p, hsa-miR-495-5p, hsa-miR-5087, hsa-miR-548az-5p, hsa-miR-548n, hsa-miR-548t-5p, hsa-miR-561-3p, hsa-miR-563, hsa-miR-5692a, hsa-miR-583, hsa-miR-601, hsa-miR-616-5p, hsa-miR-628-3p, hsa-miR-6500-3p, hsa-miR-6516-5p, hsa-miR-665, hsa-miR-6746-5p, hsa-miR-6808-5p, hsa-miR-6893-5p,
hsa-miR-7160-5p, hsa-miR-940, hsa-miR-98-5p
